Chronic Eosinophilic Leukemia CEL
Homo sapiens, Enrichr library MAGMA Drugs and Diseases

Set type: genes mapped to variants associated with a trait
Resource: https://github.com/nybell/drugsets/tree/main/DATA/GENESETS

Genes (68):
- ABCB1 (ATP binding cassette subfamily B member 1)
- ABCB4 (ATP binding cassette subfamily B member 4)
- ABCC2 (ATP binding cassette subfamily C member 2)
- ABCC4 (ATP binding cassette subfamily C member 4 (PEL blood group))
- ABCG2 (ATP binding cassette subfamily G member 2 (JR blood group))
- ABL1 (ABL proto-oncogene 1, non-receptor tyrosine kinase)
- ABL2 (ABL proto-oncogene 2, non-receptor tyrosine kinase)
- ALK (ALK receptor tyrosine kinase)
- BCL2L11 (BCL2 like 11)
- BCR (BCR activator of RhoGEF and GTPase)
- BIRC5 (baculoviral IAP repeat containing 5)
- BRAF (B-Raf proto-oncogene, serine/threonine kinase)
- CD40LG (CD40 ligand)
- CDKN2A (cyclin dependent kinase inhibitor 2A)
- CHST1 (carbohydrate sulfotransferase 1)
- CLK4 (CDC like kinase 4)
- CSF1R (colony stimulating factor 1 receptor)
- CTNNB1 (catenin beta 1)
- CYP1A2 (cytochrome P450 family 1 subfamily A member 2)
- CYP2B6 (cytochrome P450 family 2 subfamily B member 6)
- CYP2F1 (cytochrome P450 family 2 subfamily F member 1)
- CYP3A4 (cytochrome P450 family 3 subfamily A member 4)
- CYP3A5 (cytochrome P450 family 3 subfamily A member 5)
- DDR1 (discoidin domain receptor tyrosine kinase 1)
- DDR2 (discoidin domain receptor tyrosine kinase 2)
- EGFR (epidermal growth factor receptor)
- ETV6 (ETS variant transcription factor 6)
- EYA2 (EYA transcriptional coactivator and phosphatase 2)
- FIP1L1 (factor interacting with PAPOLA and CPSF1)
- FLT3 (fms related receptor tyrosine kinase 3)
- FRK (fyn related Src family tyrosine kinase)
- GSTT1 (glutathione S-transferase theta 1)
- IKZF1 (IKAROS family zinc finger 1)
- IRAK1 (interleukin 1 receptor associated kinase 1)
- JAK2 (Janus kinase 2)
- KIT (KIT proto-oncogene, receptor tyrosine kinase)
- KRAS (KRas proto-oncogene, GTPase)
- LCK (LCK proto-oncogene, Src family tyrosine kinase)
- LYN (LYN proto-oncogene, Src family tyrosine kinase)
- MAPK10 (mitogen-activated protein kinase 10)
- MET (MET proto-oncogene, receptor tyrosine kinase)
- MYC (MYC proto-oncogene, bHLH transcription factor)
- NF1 (neurofibromin 1)
- NF2 (NF2, moesin-ezrin-radixin like (MERLIN) tumor suppressor)
- NQO1 (NAD(P)H quinone dehydrogenase 1)
- NQO2 (N-ribosyldihydronicotinamide:quinone dehydrogenase 2)
- NTRK1 (neurotrophic receptor tyrosine kinase 1)
- PDGFB (platelet derived growth factor subunit B)
- PDGFRA (platelet derived growth factor receptor alpha)
- PDGFRB (platelet derived growth factor receptor beta)
- PRKCH (protein kinase C eta)
- RCSD1 (RCSD domain containing 1)
- RET (ret proto-oncogene)
- RUNX1 (RUNX family transcription factor 1)
- SFN (stratifin)
- SLC19A1 (solute carrier family 19 member 1)
- SLC22A1 (solute carrier family 22 member 1)
- SLC22A4 (solute carrier family 22 member 4)
- SLC22A5 (solute carrier family 22 member 5)
- SLC2A4 (solute carrier family 2 member 4)
- SLCO1A2 (solute carrier organic anion transporter family member 1A2)
- SMAD3 (SMAD family member 3)
- SMAD4 (SMAD family member 4)
- TAOK1 (TAO kinase 1)
- UGT2A1 (UDP glucuronosyltransferase family 2 member A1 complex locus)
- ULK3 (unc-51 like kinase 3)
- XIAP (X-linked inhibitor of apoptosis)
- YES1 (YES proto-oncogene 1, Src family tyrosine kinase)
